hsa-miR-3921
Homo sapiens, Harmonizome dataset TargetScan Predicted Nonconserved microRNA Targets

Link: http://www.targetscan.org/cgi-bin/targetscan/vert_70/targetscan.cgi?mirg=hsa-miR-3921
Set type: microRNA
Association: target gene-microRNA associations predicted using nonconserved miRNA seed sequences
Measurement: association by computational motif search

Genes (563):
SPMIP8, LNX1, RASSF6, USP36, LRRC3, RDH10, EPOR, NUDCD3, PPP1R3G, REG3G, ARID4A, LYRM9, APIP, ITIH6, TREM1, CRYBG1, THBS2, ABCB10, CEP83, ANKRD45, TMEM116, ARFIP1, KMT5B, USB1, CLLU1,
DEFB132, ARFGEF3, CPS1, SNRNP27, LMO7, B3GALT5, CCDC81, RPE65, RIPK1, PRXL2A, MCTP1, LINC02909, CYP2J2, ALOX12B, EXOC3, MMP13, RNF6, RMI2, GALNT12, PIPOX, CYP7A1, WASHC2C, ZEB1, ZNF124, DMAC1,
LBP, NUBP1, LIPT2, SLC1A7, CDC14B, FPR3, TSHZ1, FAM124A, RNF170, PWP2, GABRR2, SNIP1, MTMR4, RPA4, CD82, SMLR1, ASXL3, ADGRE2, NAAA, AGXT2, CMTR1, ZSCAN12, TPD52, GTF3C4, GLT1D1,
CNTN4, ZNF398, ASIC1, DELEC1, P2RX7, FAM174A, HHEX, TACR2, RBM8A, KRTAP8-1, CATSPER2, ZCWPW2, ADA2, TSPAN18, SAMD12, COL19A1, NXPE4, HACL2, RBM38, RAB2A, MARCHF6, DCP1A, MARCHF3, NEK11, ADD2,
SLC35D4, P2RX4, GNAQ, CEACAM6, CYP11B2, MYO15A, CFAP65, DCUN1D2, SPRYD7, TRAPPC3L, CNTLN, ADSS1, LILRB5, DLX6, SSR1, BLOC1S5, EMC1, ADPRHL1, CCL14, STARD5, TFAP2E, CCR5, GNPTG, ASPN, OXNAD1,
TMOD1, RNF166, ZBED1, SAXO6, SLC25A32, SERTAD2, UMODL1, FRAS1, PWWP2A, HEATR1, NLRP5, DNAL1, RESF1, NYAP2, ADORA3, TBC1D12, MRPL19, MRPS35, MLLT11, TET2, SLC16A8, EEF1AKMT3, SLC14A1, ALKAL2, CFAP44,
GJA5, TMED3, FAS, SLFN5, NPR3, ANKRD16, CSRP1, VCY1B, CLCA2, KNSTRN, TMEM132E-DT, KCNH8, SLC25A16, MLH3, VCY, MAP7D3, GAREM2, E2F6, DOCK2, SLC25A29, CD2, LVRN, TKT, ATF3, PMEL,
TVP23A, TUBA8, CHURC1-FNTB, EPHA10, NUBP2, PEA15, CHST14, FNTB, CSF1, ARID1B, ZC3HAV1, PPP1R12C, NDUFA11, SYNPO2, EFHD1, MSANTD4, ZNF396, TPRG1, SPATA9, IL17A, SLC13A1, QKI, MUC22, CBY2, NAPA,
CALB2, TMPRSS6, COMP, NFKB1, PCM1, ZNF143, SLC35H1, TTC19, SEL1L, VHL, VCX2, SMC2, WDR48, CD93, SPA17, INHBA, TMEM260, SUDS3, NQO1, NKX2-4, NFATC4, CLDN19, DCUN1D5, CAPN9, SENP2,
UBE2V2, MAP1A, PLEKHG7, ZNF835, VRK1, GIMAP8, KCNH3, CASR, NUDT13, AURKAIP1, FANCC, FOXI1, GMEB2, NUP160, ASAP2, KCNB1, EGR2, PRMT8, PLAC4, VCX3A, GDE1, LUZP4, WNT10B, RAPGEF6, VCX,
ST7L, API5, GPR156, TJP2, TAPBP, PNLIPRP3, LY9, ZNF655, PTGFR, MAP9, TMEM154, CKAP2L, ZBTB10, TNFRSF10D, TMEM231, NFIX, PTGDR, TTLL11, TRMT2B, ZNF135, VCX3B, SCN7A, CIAO2A, WDFY2, KCNJ10,
GPR85, MUC17, NEDD9, FAM43A, ATP5PB, RFC3, LRCH4, AFMID, ESM1, EEPD1, SNU13, TNFAIP3, NDUFA6, CSNK1G1, HFE, AFAP1, SLC45A2, PIP5K1A, ZNF551, VEGFD, APLP2, ZNF324, LRRC59, FANCM, HRH2,
BMAL1, DNAJC19, TAL2, BMPER, NALF1, MAP2K3, MYO9B, RAD52, GPN1, VAC14, NR2C1, SZRD1, GPR65, TESMIN, USP32, APLNR, FUT8, LRRC7, STIM1, NIT1, MED11, ZNF280A, CCL7, KCNJ5, ADPRH,
EIF2AK1, FAM32A, NETO2, ARHGAP12, CD4, TRIOBP, KAT6A, IGLON5, CD300E, OST4, APMAP, CCDC140, OSBPL3, CD320, CAPN11, OTUD1, CCDC127, BTK, CEMIP, ACBD3, PCYT2, CFAP107, GCC1, SDHB, CHM,
NMRK1, DDX52, IFT56, GNB4, ALMS1, GPC6, TCOF1, C4orf33, TMEM250, CRPPA, AZIN2, USP53, KIAA0408, STXBP5L, AAGAB, WBP1L, C1QTNF8, TRIM22, CYB5R1, FCGR3A, FCGR3B, NEURL4, HOXB4, ZNF502, ST8SIA5,
SSPN, MCIDAS, PHC2, SPECC1, GHDC, LTBP2, MEIOC, LRIG2, CLXN, MIGA2, FBXO22, KIAA1328, GUCA1A, AURKA, FAM131C, GNB5, SPINT1, SPAG6, DIRAS1, SLITRK2, SHISA5, USP6, ZNF555, TRIQK, SMURF2,
SLC8B1, TM4SF18, VPS11, CDKN2D, SYS1, CAMK2A, VPS13B, PDZD4, CNST, CLEC5A, LRRC38, BIN2, SEMA3G, REC8, ELOC, OXGR1, ERLEC1, ZSCAN22, FADS1, BOD1, ZMAT4, RCC1, SH2D4B, ZNF229, RAD18,
CDK20, TBC1D22B, ZBTB14, CTXN2, FUCA2, CENPF, JUND, SEPTIN4, TRMT10B, GTF3A, MOBP, TDRD1, SLC24A3, TGFBR1, H3C6, F7, PARD6G, KITLG, SPINDOC, MED14, DCAF12L2, JMJD8, IL3, HOMER1, CYP8B1,
SMYD1, GIMAP1, ATXN7L1, AZIN1, ARRDC3, LPCAT1, TRIO, CYB561D1, AIF1L, KLF12, TFCP2L1, MS4A3, RNF168, TECPR1, PHIP, ELMO2, SGO1, PARPBP, GJB4, PTPRA, RASGRF1, KRT80, ISL2, FAM20B, HLA-DQA2,
PPP3CB, ZNF417, ACTC1, TMEM105, PCMTD1, ATP10D, ASTN2, KRT35, ZNF544, SIDT2, KCNK3, TMPRSS11BNL, SIN3B, MMP14, FAM53C, SLC35G3, GPR162, SOBP, VPS36, SLC39A11, DCAF4L1, ISM2, NDRG3, RWDD1, SGTA,
MCTP2, A2M, BTBD17, CLEC7A, PHKA1, RAD23A, AMPH, ACSL1, ZNF740, DYRK1A, DDRGK1, LHX1, OLFML2A, CRADD, NPM3, NDUFB11, SH3GL1, USP9X, MLEC, ANKRD34B, PARP12, ERP44, FAM229B, SIRPB2, ERN1,
NMNAT3, PRDM13, ZBTB38, ABLIM2, UBASH3A, NRK, ZNF33B, SEC16A, R3HCC1L, VPS9D1, COG7, KANK4, MYL12A, SYN3, OPRK1, DNAI4, S1PR2, EFHC1, WIPF1, AP4E1, CASP10, TMIE, FLCN, METTL9, C16orf54,
SGK2, FCMR, SLC25A22, ITM2A, RNF150, SNHG28, LAMTOR3, KCTD2, ISX, EIF3J, TMEM65, SRGAP2, PHC1
